# PTPRE

Organism: Homo sapiens
Source: Harmonizome dataset DEPOD Substrates of Phosphatases
Set type: phosphatase
Association: substrate-phosphatase associations from curation of literature and protein informatics databases
Measurement: association by data aggregation

protein tyrosine phosphatase, receptor type, E. The protein encoded by this gene is a member of the protein tyrosine phosphatase (PTP) family. PTPs are known to be signaling molecules that regulate a variety of cellular processes including cell growth, differentiation, mitotic cycle, and oncogenic transformation. Two alternatively spliced transcript variants of this gene have been reported, one of which encodes a receptor-type PTP that possesses a short extracellular domain, a single transmembrane region, and two tandem intracytoplasmic catalytic domains; Another one encodes a PTP that contains a distinct hydrophilic N-terminus, and thus represents a nonreceptor-type isoform of this PTP. Studies of the similar gene in mice suggested the regulatory roles of this PTP in RAS related signal transduction pathways, cytokines induced SATA signaling, as well as the activation of voltage-gated K+ channels. [provided by RefSeq, Jul 2008] (NCBI Entrez Gene Database, 5791)

Genes (7):
- FYN (FYN proto-oncogene, Src family tyrosine kinase)
- INSR (insulin receptor)
- KCNB1 (potassium voltage-gated channel subfamily B member 1)
- MAPK1 (mitogen-activated protein kinase 1)
- MAPK3 (mitogen-activated protein kinase 3)
- SRC (SRC proto-oncogene, non-receptor tyrosine kinase)
- YES1 (YES proto-oncogene 1, Src family tyrosine kinase)

Link: http://www.koehn.embl.de/depod/showp.php?gene=PTPRE
